# replication fork

Organism: Bos taurus
Source: Gene Ontology annotations
Aspect: cellular component
Evidence codes: IBA biological aspect of ancestor; IEA electronic annotation; ISS sequence or structural similarity

The Y-shaped region of a replicating DNA molecule, resulting from the separation of the DNA strands and in which the synthesis of new strands takes place. Also includes associated protein complexes.

Genes annotated directly (9):
- BCL6 (BCL6 transcription repressor): colocalizes with, ISS
- POLH (DNA polymerase eta): is active in, IBA
- PRIMPOL (primase and DNA directed polymerase): located in, ISS
- RAD51C (RAD51 paralog C): is active in, IBA | located in, IEA
- RAD51D (RAD51 paralog D): is active in, IBA | located in, ISS
- RADX (RPA1 related single stranded DNA binding protein, X-linked): is active in, IBA | located in, IEA
- RTF2 (replication termination factor 2): located in, IEA; ISS
- UHRF1 (ubiquitin like with PHD and ring finger domains 1): located in, ISS
- XRCC3 (X-ray repair cross complementing 3): is active in, IBA | located in, ISS

Genes annotated directly: located in, IEA (9):
CHEK1, DONSON, NBN, PCNA, RAD18, RAD51B, TP53BP1, WRN, XRCC2

Genes annotated directly: is active in, IEA (4):
- HMCES (5-hydroxymethylcytosine binding, ES cell specific)
- BRIP1 (BRCA1 interacting helicase 1)
- MUS81 (MUS81 structure-specific endonuclease subunit)
- RECQL5 (RecQ like helicase 5)

Further genes annotated to more specific terms (37):
- A0A3Q1MFW6
- A0A3Q1MGF7
- BAZ1B (bromodomain adjacent to zinc finger domain 1B)
- CARM1 (coactivator associated arginine methyltransferase 1)
- CDC5L (cell division cycle 5 like)
- EME2 (essential meiotic structure-specific endonuclease subunit 2)
- ETAA1 (ETAA1 activator of ATR kinase)
- HELB (DNA helicase B)
- HLTF (helicase like transcription factor)
- MMS22L (MMS22 like, DNA repair protein)
- PARP1 (poly(ADP-ribose) polymerase 1)
- PLRG1 (pleiotropic regulator 1)
- POLA1 (DNA polymerase alpha 1, catalytic subunit)
- POLA2 (DNA polymerase alpha 2, accessory subunit)
- POLD1 (DNA polymerase delta 1, catalytic subunit)
- POLD2 (DNA polymerase delta 2, accessory subunit)
- POLD3 (DNA polymerase delta 3, accessory subunit)
- POLD4 (DNA polymerase delta 4, accessory subunit)
- PRIM1 (DNA primase subunit 1)
- PRIM2 (DNA primase subunit 2)
- PRPF19 (pre-mRNA processing factor 19)
- REV1 (REV1 DNA directed polymerase)
- RFC1 (replication factor C subunit 1)
- RFC2 (replication factor C subunit 2)
- RFC3 (replication factor C subunit 3)
- RFC4 (replication factor C subunit 4)
- RFC5 (replication factor C subunit 5)
- SMARCA5 (SWI/SNF related, matrix associated, actin dependent regulator of chromatin, subfamily a, member 5)
- SMARCAL1 (SWI/SNF related, matrix associated, actin dependent regulator of chromatin, subfamily a like 1)
- TIMELESS (timeless circadian regulator)
- TIPIN (TIMELESS interacting protein)
- TONSL (tonsoku like, DNA repair protein)
- TREX1 (three prime repair exonuclease 1)
- TWNK (twinkle mtDNA helicase)
- WDHD1 (WD repeat and HMG-box DNA binding protein 1)
- XPA (XPA, DNA damage recognition and repair factor)
- ZRANB3 (zinc finger RANBP2-type containing 3)

Identifier: GO:0005657
Parent terms: is a cellular anatomical structure; part of chromosome
Child terms with annotated genes: DNA replication factor C complex (5); replisome (19); nuclear replication fork (35)
